cytosine deaminase activity
Saccharomyces cerevisiae S288C, Gene Ontology annotations

Catalysis of the reaction: cytosine + H2O = uracil + NH4+.

Identifier: GO:0004131
Parent terms: is a hydrolase activity, acting on carbon-nitrogen (but not peptide) bonds, in cyclic amidines; is a deaminase activity
Aspect: molecular function
Evidence codes: IBA biological aspect of ancestor; IDA direct assay; IEA electronic annotation

Genes annotated directly (1):
- FCY1 (cytosine deaminase): enables, IDA PMID:15535715; IDA PMID:9000374; IEA; IBA
